GO term: gastric inhibitory peptide signaling pathway
Species: Gallus gallus
Database: Gene Ontology annotations
Description: A G protein-coupled receptor signaling pathway initiated by gastric inhibitory peptide (GIP) binding to its receptor on the surface of a target cell, and ending with the regulation of a downstream cellular process, e.g. transcription.
Identifier: GO:0038192
Synonyms: gastric inhibitory polypeptide receptor signaling pathway; GIP signaling; glucose-dependent insulinotropic polypeptide signaling
Parent terms: is a G protein-coupled receptor signaling pathway
Aspect: biological process
Evidence codes: IEA electronic annotation

Genes annotated directly (1):
- GIPR (gastric inhibitory polypeptide receptor): involved in, IEA
